# X-linked mental retardation and macro-orchidism

Organism: Homo sapiens
Source: Enrichr library Rare Diseases AutoRIF Gene Lists
Set type: genes associated with a disease
Resource: https://amp.pharm.mssm.edu/geneshot/

Genes (20):
IGF2, FXR2, PRKN, MTOR, MAL, RPL23A, MTCH2, FMR1, RPS8, RPL6, IGF1R, IGF1, ATP5IF1, MECP2, GAP43, BAD, MPZ, G6PD, C9, PGD
